# Torsades De Pointes

Organism: Homo sapiens
Source: Enrichr library GeDiPNet 2023
Set type: genes associated with a disease
Resource: http://gedipnet.bicnirrh.res.in/

Genes (20):
AKAP9, ALG10B, ANK2, C18ORF21, CALM1, CALM2, CAV3, CYP3A4, KCNE1, KCNE2, KCNH2, KCNJ5, KCNQ1, NAA10, NOS1AP, SCN10A, SCN4B, SCN5A, SNTA1, TRDN
